Organism: Homo sapiens
Source: DisGeNET, all sources
Class: Finding

Score 0.3 or more (6):
- CPB2 (carboxypeptidase B2)
- CYP17A1 (cytochrome P450 family 17 subfamily A member 1)
- CYP19A1 (cytochrome P450 family 19 subfamily A member 1)
- FSHB (follicle stimulating hormone subunit beta)
- POR (cytochrome p450 oxidoreductase)
- PRL (prolactin)

Score 0.1 to 0.3 (29):
- BMP2 (bone morphogenetic protein 2)
- FOXL2 (forkhead box L2)
- FSHR (follicle stimulating hormone receptor)
- GLI2 (GLI family zinc finger 2)
- HFE (homeostatic iron regulator)
- LIG4 (DNA ligase 4)
- MEN1 (menin 1)
- NF2 (NF2, moesin-ezrin-radixin like (MERLIN) tumor suppressor)
- OTX2 (orthodenticle homeobox 2)
- PDGFB (platelet derived growth factor subunit B)
- POU1F1 (POU class 1 homeobox 1)
- PRLR (prolactin receptor)
- PROP1 (PROP paired-like homeobox 1)
- SMARCB1 (SWI/SNF related BAF chromatin remodeling complex subunit B1)
- SOX3 (SRY-box transcription factor 3)
- TFR2 (transferrin receptor 2)
- WNT7A (Wnt family member 7A)
- HESX1 (HESX homeobox 1)
- AIP (AHR interacting HSP90 co-chaperone)
- HARS2 (histidyl-tRNA synthetase 2, mitochondrial)
- SUFU (SUFU negative regulator of hedgehog signaling)
- WNT4 (Wnt family member 4)
- SLC29A3 (solute carrier family 29 member 3)
- TWNK (twinkle mtDNA helicase)
- CDH23 (cadherin related 23)
- ANTXR1 (ANTXR cell adhesion molecule 1)
- LHX4 (LIM homeobox 4)
- HJV (hemojuvelin BMP co-receptor)
- HFM1 (helicase for meiosis 1)

Score below 0.1, mostly text-mined (2):
TNFRSF11B, PYY

Disease: Amenorrhea
UMLS: C0002453
